# G83633GK

Organism: Homo sapiens
Source: Enrichr library GlyGen Glycosylated Proteins 2022
Set type: proteins carrying a glycan
Resource: https://www.glygen.org/

Genes (18):
APMAP, COL6A2, EMC1, ENTPD2, FKBP10, HYOU1, IFI30, IGF2R, LAMB1, MFGE8, NOMO1, NOMO2, NOMO3, OLFML3, PCYOX1, PLD3, SSR2, STT3B
